Organism: Bos taurus
Source: Gene Ontology annotations
Aspect: biological process
Evidence codes: IBA biological aspect of ancestor; IEA electronic annotation; ISS sequence or structural similarity

Genes annotated directly (4):
- ELAC2 (elaC ribonuclease Z 2): involved in, IBA; IEA
- HSD17B10 (hydroxysteroid 17-beta dehydrogenase 10): involved in, IEA; ISS
- TRMT10C: involved in, IEA
- TRNT1 (tRNA nucleotidyl transferase 1): involved in, IEA

GO term: mitochondrial tRNA 3'-end processing
The process in which the 3' end of a pre-tRNA molecule is converted to that of a mature tRNA in the mitochondrion.
Identifier: GO:1990180
Synonyms: tRNA 3' processing in mitochondria; tRNA 3' processing in mitochondrion; tRNA 3'-end processing in mitochondria
Parent terms: is a mitochondrial RNA 3'-end processing; is a tRNA 3'-end processing; is a mitochondrial tRNA processing
